NCIH196-lung
Homo sapiens, Enrichr library Achilles fitness

Set type: genes whose shRNA knockdown changes the fitness of a cancer cell line more than in other lines
Resource: http://www.broadinstitute.org/achilles

Fitness increased (181):
ABCC3, ACTL6A, ADCYAP1R1, ANKRD20A9P, AP1S3, ARHGAP1, ARHGEF39, ARPC1A, ARSF, ASGR1, ATP2A2, BBX, BCLAF1, BIRC2, BLOC1S1, BLOC1S1-RDH5, BMP2K, BOLA3-DT, CD84, CLXN, COL8A1, COPA, COPB2, COPZ1, CPA6,
CRACR2A, CSF1, CYP20A1, CYP2R1, DCLRE1B, DDX51, DGKE, DHPS, DHX37, EBNA1BP2, EIF2B3, ENC1, ENPP5, EPHA4, ESPL1, FDPSP2, FRAT1, GGT1, GGT2P, GGT3P, GGTLC2, GH1, GJA5, GNA14, GPR143,
GSTP1, GTF2H2, GTF2H2B, GTF2H2C, GTF2H2C_2, GTF2H5, HCRTR2, HNRNPA1, HNRNPA1L2, HNRNPA1P10, HOXC11, IFNAR1, IGLL1, IK, INPP5F, ITGA9, JMJD6, KCMF1, KCNK4, KMT2A, KRR1, LAD1, LEO1, LOC731605, LRP11,
LYPLA1, MAPK1, MAX, MBD6, MDK, MED14, MED19, METAP2, MICU2, MRGPRD, MTOR, MXD4, NAPG, NQO1, NSMCE1, NUP58, OIT3, OPN4, OR1G1, OR1S2, OR2G2, OR2H1, OR3A2, OR51F2, OSR1,
P2RY11, PA2G4, PAK1IP1, PAQR5, PARP14, PCDHGA2, PCDHGA5, PDE6A, PDLIM5, PFN4, PHAX, PKM, PLXNB2, PMF1, PMPCA, PNPT1, PPAN-P2RY11, PPP2R2D, PQBP1, PRPF38A, PRR11, PSMC2, PTGS2, PTPA, PXMP4,
RAB15, RAB17, RAB29, RAB3B, RASGEF1C, RBBP5, RBM17, RGL4, RHOG, RNF138, RNF144A, RNF217, RPP40, RSPH1, SEPTIN14, SET, SGPL1, SHC4, SLC14A1, SLC41A1, SMS, SNTB1, SOS1, SPN, SRGAP3,
SRP19, SRSF7, STAT5A, STX4, TAF2, TAF8, TBC1D2B, TENT4A, TEX30, TIGAR, TIPE1, TNFRSF9, TPO, TRAF3IP2, TRIM48, TRIM49D2, TRIM53AP, TRMT9B, TRUB2, TSC1, TTLL1, UBL4B, UGT1A7, WDR90, YME1L1,
YPEL2, YWHAE, ZBTB24, ZBTB8A, ZFP14, ZNF417

Fitness decreased (96):
- RAB21 (RAB21, member RAS oncogene family)
- DGKQ (diacylglycerol kinase theta)
- SLC23A1 (solute carrier family 23 member 1)
- MTM1 (myotubularin 1)
- CCNE2 (cyclin E2)
- SYT11 (synaptotagmin 11)
- PDE6C (phosphodiesterase 6C)
- ZMYND11 (zinc finger MYND-type containing 11)
- RBBP7 (RB binding protein 7, chromatin remodeling factor)
- ABHD14A (abhydrolase domain containing 14A)
- GRIA4 (glutamate ionotropic receptor AMPA type subunit 4)
- CCNA2 (cyclin A2)
- CKAP5 (cytoskeleton associated protein 5)
- GTF2A1L (general transcription factor IIA subunit 1 like)
- POLN (DNA polymerase nu)
- FOXR1 (forkhead box R1)
- RGS9 (regulator of G protein signaling 9)
- SLC37A2 (solute carrier family 37 member 2)
- SENP5 (SUMO specific peptidase 5)
- SHOX (SHOX homeobox)
- PTGR2 (prostaglandin reductase 2)
- ENPP6 (ectonucleotide pyrophosphatase/phosphodiesterase 6)
- TONSL (tonsoku like, DNA repair protein)
- IL13 (interleukin 13)
- NTRK3 (neurotrophic receptor tyrosine kinase 3)
- POLR2A (RNA polymerase II subunit A)
- SLC30A7 (solute carrier family 30 member 7)
- GUCY1A2 (guanylate cyclase 1 soluble subunit alpha 2)
- MPL (MPL proto-oncogene, thrombopoietin receptor)
- COTL1 (coactosin like F-actin binding protein 1)
- BAG6 (BAG cochaperone 6)
- PEX5 (peroxisomal biogenesis factor 5)
- ATP5MC3 (ATP synthase membrane subunit c locus 3)
- EEF1A1 (eukaryotic translation elongation factor 1 alpha 1)
- ERP29 (endoplasmic reticulum protein 29)
- USP18 (ubiquitin specific peptidase 18)
- HPGDS (hematopoietic prostaglandin D synthase)
- TRIM36 (tripartite motif containing 36)
- ABLIM3 (actin binding LIM protein family member 3)
- ISY1 (ISY1 spliceosome associated protein)
- ABCC13 (ATP binding cassette subfamily C member 13 (pseudogene))
- PSAP (prosaposin)
- H3C11 (H3 clustered histone 11)
- HDAC1 (histone deacetylase 1)
- MLH1 (mutL homolog 1)
- SACS (sacsin molecular chaperone)
- ITGAM (integrin subunit alpha M)
- IDE (insulin degrading enzyme)
- SNRPD2 (small nuclear ribonucleoprotein D2 polypeptide)
- CFAP20 (cilia and flagella associated protein 20)
- UBE2L3 (ubiquitin conjugating enzyme E2 L3)
- ELOB (elongin B)
- NRG1 (neuregulin 1)
- H2AC17 (H2A clustered histone 17)
- RRAGA (Ras related GTP binding A)
- IKBKB (inhibitor of nuclear factor kappa B kinase subunit beta)
- TRPM4 (transient receptor potential cation channel subfamily M member 4)
- ZNF521 (zinc finger protein 521)
- EDF1 (endothelial differentiation related factor 1)
- AP2S1 (adaptor related protein complex 2 subunit sigma 1)
- FOXS1 (forkhead box S1)
- CAND1 (cullin associated and neddylation dissociated 1)
- CASP8AP2 (caspase 8 associated protein 2)
- UBE2R2 (ubiquitin conjugating enzyme E2 R2)
- USP9X (ubiquitin specific peptidase 9 X-linked)
- CSTB (cystatin B)
- DRP2 (dystrophin related protein 2)
- PPM1G (protein phosphatase, Mg2+/Mn2+ dependent 1G)
- PTGFR (prostaglandin F receptor)
- SEC24C (SEC24 homolog C, COPII component)
- E2F3 (E2F transcription factor 3)
- GPR83 (G protein-coupled receptor 83)
- ADAR (adenosine deaminase RNA specific)
- BCHE (butyrylcholinesterase)
- IFT27 (intraflagellar transport 27)
- EPHA5 (EPH receptor A5)
- PTPRN2 (protein tyrosine phosphatase receptor type N2)
- RHOT1 (ras homolog family member T1)
- SIRPA (signal regulatory protein alpha)
- NTAN1 (N-terminal asparagine amidase)
- TPK1 (thiamin pyrophosphokinase 1)
- NDOR1 (NADPH dependent diflavin oxidoreductase 1)
- NKIRAS2 (NFKB inhibitor interacting Ras like 2)
- CRMP1 (collapsin response mediator protein 1)
- CLIC2 (CLIC family member 2)
- ATP12A (ATPase H+/K+ transporting non-gastric alpha2 subunit)
- SPCS2 (signal peptidase complex subunit 2)
- BCL7C (BAF chromatin remodeling complex subunit BCL7C)
- EPRS1 (glutamyl-prolyl-tRNA synthetase 1)
- ISY1-RAB43 (ISY1-RAB43 readthrough)
- UBC (ubiquitin C)
- PSMD1 (proteasome 26S subunit, non-ATPase 1)
- SYT7 (synaptotagmin 7)
- RAB33A (RAB33A, member RAS oncogene family)
- NFRKB (nuclear factor related to kappaB binding protein)
- CPA4 (carboxypeptidase A4)
